# chemical compound accumulation: increased (D-fructose 1,6-bisphosphate)

Organism: Saccharomyces cerevisiae S288C
Source: Saccharomyces Genome Database phenotype annotations

Genes whose perturbation gives this phenotype (2):
- CDC48 (AAA family ATPase CDC48): conditional, classical genetics, 6.0-fold increase in fructose 1,6-bisphosphate relative to wt PMID:36761826
- PPG1 (putative serine/threonine-protein kinase PPG1): null, classical genetics, glucose-replete | post-diauxic, significant increase in the steady-state levels of the gluconeogenic output fructose-1,6-bisphosphat PMID:38452140

Parent terms: is a chemical compound accumulation: increased
